# MAFF (MAF bZIP transcription factor F)

Organism: Homo sapiens
Source: ChEA3 tissue library, fibroblast
Content: genes co-expressed with the factor in samples of this tissue

Co-expressed genes (300):
KCNJ3, PRRG3, KCNJ15, GDPGP1, ARID3A, SHOX, PLEKHA3, DNASE1, RP11-113I24.1, SLITRK4, CAMK2B, CNKSR2, SLITRK5, KIAA1210, NEUROD1, FGF8, BCDIN3D, TIMM50, RAB12, GPR85, RP11-93O17.2, ZNF333, RP5-994D16.11, BMPR1B, PPM1N,
VAMP2, RPS6KA6, LRRC37A, EYA1, RPSAP48, DPP6, MMACHC, EFR3B, DCUN1D3, SULT1A1, C16orf54, LIPH, PTGIR, PDGFA, FBXL17, SPATA4, PGBD4, MTHFD2P1, TRIM41, HMGN1P14, FGF12, NEUROD2, MIA2, ZNF268, SPATA17,
CELF4, BTBD9, RP11-451G4.2, UBTFL9, PLD5, TRIM72, HNRNPA1P54, PCDHB1, MARVELD3, PDE11A, PIGX, RP11-43P5.1, HEPACAM, BTN3A2, ADH6, GRIN2A, RP11-38O23.4, FAM184B, LCMT2, ZNF578, TNFRSF13C, PCDH17, HIF3A, TOX4, LLNLF-187D8.1,
ERCC4, RAD52, GRM3, STRIP2, SYT14, MYOG, GPR35, SDC3, CD47, SCUBE1, PCDH9, ZNF652, MON1B, CACNA1A, RP11-334E6.2, BTBD7P1, U2AF1L4, GPLD1, CD226, FGF18, ZSWIM1, CNR2, RP11-473P24.2, DAW1, ZNF26,
RBM22P2, RSRC1, ARHGEF26, CCR4, PRCP, RPGRIP1, USF1, ANKS1B, LANCL3, PPARA, ZNF397, TNFSF13B, CFAP157, WNT3, RHD, ELAVL3, TNFRSF25, RP11-354K4.1, ITGAX, RNASEH2B, TTC7B, PRRT2, HAUS5, PAK3, C10orf67,
SCYL3, FMR1, EMP2, ZNF70, IL5RA, PAX5, LTB4R, EMX2, KLHL30, CADPS, FAM110B, ZNF280B, PPIL6, AHDC1, FADS3, AC073055.2, RP4-569D19.5, XKR4, CHST5, TIPE1, AC000367.1, TIAL1, ZNF100, HLA-DQA1, KCNMB1,
ZDHHC15, RP11-44M6.3, TRPM4, RNF122, ERBB3, AP1M1, MDGA2, PCNX2, SRCIN1, AMER3, CNNM2, RUNX3, DNMT3A, SLC2A4, KLLN, SHROOM1, NOG, SLC25A48, GJD2, RRN3P3, ZNF414, DAAM1, IRF2BPL, SUZ12P1, RAD51C,
COL19A1, PDZD7, NOX4, MOGAT3, STK31, PARD6B, PER2, GPATCH2, RSKR, STAG2, LRRC4C, MRPS23, RBFOX3, MAST4, MIX23, AC006509.7, SLC17A8, CACNA1D, BAP1, FFAR2, ADNP, RPS3AP46, ZNF527, FBXO48, MS4A2,
LRP2, SLC26A4, MPZL3, ANKRD13D, NMD3, TRIM38, ZBTB20, SLC29A4, GABBR2, PAX1, PIAS2, THRB, LRRC69, RP11-503N18.5, SSH1, CSMD1, SLC3A1, ZNF546, H2BC26, CADM2, HSPA1B, ZNF320, ACSF3, SENP2, SERAC1,
SFI1, HNRNPA1P40, BPNT1, PTAFR, CTD-2369P2.10, HOMER2, RGS9, CACNG2, LMO3, CD3G, LYPD4, KXD1, METTL16, DENND4A, CCDC180, AL513523.1, AL513523.2, SLC60A2P1, HDHD3, GPR83, ZNF66, EEF1A1P31, AC091493.1, RHOXF2B, MACC1,
COMMD4, BIRC3, SIX3, EFCAB11, GPALPP1, ZNF506, CYCSP35, NTNG1, SPINT2, AC083899.1, CT55, ZC2HC1C, ZNF891, FILIP1, STARD9, TTC39C, MARVELD2, SP110, ZNF302, HTATSF1P1, FAM124A, ATAD3C, NCALD, CACNA1E, DR1,
OR5H1, HOOK2, CTSLP2, LIN52, FGF23, OR6C2, TTLL5, MYO9A, RAD54L2, MSR1, SRSF4, PCDHGA10, CCNC, KLHL34, ALG14, MS4A10, METTL2A, NIFKP4, CDKL1, ECM1P1, B4GALT1, KAT8, GCM1, GRIN2B, ZNF570
